Organism: Caenorhabditis elegans
Source: Gene Ontology annotations
Aspect: molecular function
Evidence codes: IDA direct assay; IEA electronic annotation

Genes annotated directly (2):
- egl-4: enables, IDA PMID:12571101; IDA (has input UniProtKB:Q9U3C6) PMID:23993094; IEA
- pkg-2: enables, IEA

GO term: cGMP-dependent protein kinase activity
cGMP dependent catalysis of the reaction: ATP + a protein = ADP + a phosphoprotein.
Identifier: GO:0004692
Parent terms: is a cyclic nucleotide-dependent protein kinase activity
